Rorc (RAR-related orphan receptor gamma)
Mus musculus, ChIP-Atlas target genes

Method: ChIP-seq peaks within 1 kb of the transcription start site, averaged over public experiments; at most 1,000 genes are listed

Genes ranked by mean peak score (1000):
Asmt, Oasl1, Bmal1, Hrob, Zbtb22, Sspn, Tinf2, Rrp1, Man1b1, Crebzf, Rps29, H4c3, Tmub2, Oga, H4c4, Zfpl1, Cdca5, Cdca7, Colgalt1, Jund, Ankrd40, Zfp628, Sphk2, Rpl18, Pomp,
Btbd9, Spsb3, Nubp2, Homer1, Dcaf10, Ccnt1, Leo1, Ralgapa1, Med20, Gm20517, Bysl, Spen, Poc1a, Tmem222, Napa, Mvk, Mmab, Nme1, Fut7, Rheb, Mc2r, Or12j3, Ankrd13c, Ilrun, Pdap1,
Bud31, Il23r, Zbtb21, Rap2a, Dpysl2, Ppan, Asxl1, Vmn2r4, Braf, Rbks, Babam2, Nup153, Mrpl44, H4c8, Gtf3c6, Prr29, Ccdc63, Slc22a8, Trp53rkb, Ndufv3, Med31, 4930563E22Rik, Cdk11b, Eprs1, Eapp,
Esyt2, Rrm1, Ell2, Ppp6c, Opa3, Polr1has, Polr1h, Clock, Isy1, Rpl9, Lias, Rnf44, Ddx49, Cope, Senp2, Mtif3, Cacybp, Ing3, Crem, Kptn, Stx16, Bloc1s4, Rad23a, Timm23, Parg,
H4c9, Stx11, Rpl21, Gatad2b, Tbl3, Gtf3c4, Ddx31, Rdm1, Ift172, Tex14, Josd2, Socs2, Rlf, Ticam1, Spag7, Plekhg1, Garin5a, Emc10, Ndufs7, Fbrs, Piezo1, Zfand2a, Tnk2, Heca, Atp6v0d2,
Rexo4, Gga1, Psmb2, Commd1, Bpifc, Magoh, Prr13, Strn, Harbi1, Atg13, Ifi203, Ccdc174, Nars2, Rab11b, Dffb, Cep104, Rpp14, Htd2, Usp38, Prmt5, Oard1, Nfya, Ube2h, H4c2, Slc25a34,
Nup85, Gsr, Tti2, Rpp38, Kdm3b, Tob2, Fbxo30, Zfp983, Thnsl1, Enkur, Cwc25, Msi2, Tpr, Odr4, Hmgb2, Usp19, Ap2b1, Nop53, Fcna, Snrpc, Nek1, Tmem87a, Ganc, Il17f, H4c14,
Csde1, Ppp1r11, Dgat1, Usp36, Pin1, Cdadc1, Dguok, Pfdn4, Lsm4, Ncaph2, Lmf2, Ap1g1, Polg, H4c11, Srsf11, Lrrc40, Cnksr1, H4c1, H3c1, Slc25a45, Cox18, H4c17, Naaa, Wars2, H4c18,
Lekr1, Pop4, Uros, Bccip, Hjurp, A730008H23Rik, Nup133, Gm10509, Ect2, Or2y1f, 9430015G10Rik, Grcc10, Mrpl39, Spty2d1, Abhd17a, Htra2, Lrrc58, Cmtm6, Srd5a1, Nsun2, Rmdn2, Bbs2, Slc33a1, Pmvk, BC031181,
Med6, Poldip3, Unk, Rpl27, Alyref2, 2410002F23Rik, Ccdc57, Il17a, Slc39a13, Htt, Ing4, Knl1, Carmil2, Ap5s1, Agbl5, Ivns1abp, Leng9, Zbtb40, H4c12, Ttc1, Fbxo31, Synpo, Nr1d2, Ctnna3, Mrpl1,
Aasdh, Magohb, Ccdc107, Armc5, Zfp696, Utp3, Stat3, Cycs, Ube4a, Map1lc3a, Myl6, Prpf38a, Orc1, Usp2, Hspa4, Ccr9, Zgrf1, Larp7, Fancd2, Emc3, Atf6, Taf13, Dnajc16, Gspt1, Snapc1,
Cdkl3, Akt2, Tcf25, Sf3b5, Pih1d2, Nkapd1, Snx1, Med4, Guk1, Mpp7, Plaa, Rps16, Sde2, Hnrnpa2b1, Cbx3, Lrrc61, Nelfa, Setd3, Ccnk, Anapc10, Abce1, Npm2, Dnaaf10, Pno1, Vps37b,
Zfp384, Mif4gd, Mrpl30, Mitd1, Trappc9, Zfp869, Cltc, Mtg1, Pskh1, Polr2a, Nr1d1, 9530068E07Rik, Unc119b, Ubxn2a, Triap1, Gatc, Zbtb7b, Tmed1, Amt, Dcp1a, Proser1, Nhlrc3, Tmem167b, Fmc1, Fxn,
Zc3h13, Nr4a3, Rab5a, Blcap, Mynn, Map2k6, Pak1ip1, Awat2, Sdf4, B3galt6, Fyco1, Ppig, BC005537, Drg2, Fitm2, Ube2j2, Ilf2, Nat10, Stat4, Wwox, Smc2, Klhl20, Cnot10, Cenpu, Rrp12,
Qtrt2, Ccdc191, Itih5, Mtmr10, Aptx, Elovl5, Tmed2, Polr2e, Dctpp1, Pnpo, Syne1, Sugt1, Tfip11, Impdh2, Ccdc9, Trmt2a, Ranbp1, Csrnp1, Golga3, Mettl26, Cpsf1, Kctd5, BC003965, H4f16, Adcy10,
H2ac19, H2ac18, Gatd1, Fbxo27, Wdr90, Rrp8, Ilk, Gas2, Il17re, Acyp1, Ddx20, Ahctf1, Nolc1, H3c6, Clcn3, Polr1f, Nup54, Ap4e1, Mmut, Cenpq, Aacs, Slc15a3, Trmt5, Slc38a6, Xpo1,
Rfx1, H2bc4, H2ac6, Snx15, Trp53rka, Birc6, Ddx39b, Maz, Haus5, Mrps18c, Helq, D16Ertd472e, Dus4l, Csnk1g2, Cog5, Cactin, Psmb3, Gorab, Ndufs3, Kbtbd4, Smarca5, Lrr1, Mrpl45, Lrrc49, Dhx16,
Uspl1, Rptor, Ly75, C9orf72, Alkbh7, Pigg, Cysltr1, Dhx36, Fam124b, Xab2, Pet100, Mrpl2, Klc4, Zswim6, Slc25a3, H1f4, Rmnd5a, Tasp1, Stx5a, Tex54, Vmp1, Ube3d, Ptrh2, Prkcsh, Odad3,
Upf2, Gpr132, Epg5, Zscan20, Msl3l2, Bdp1, Mtmr7, Acp6, Rpl5, Irgq, Atp5f1d, Zbp1, Sec61b, Alg2, Mrpl21, Ighmbp2, E2f3, Prkdc, Mcm4, Sh3gl1, Eif4e, Spem3, Rad51c, Ttc32, Gpn3,
Fam216a, Btbd8, Zfand4, Commd8, Chlsn, Polr3e, Sbk1, Rnft1, Cstf2t, Tmem242, Kif18a, Tpm3, Mrpl11, Nip7, Cog8, Rps12, Pgap2, Nup98, Nuf2, Prpf6, Cdiptos, Cdipt, Zscan22, Spink10, Opa1,
Fbxo38, Chordc1, Entpd6, Mdn1, Faf1, Acad9, Ugt2b34, Cbs, Rmdn3, Trap1, Snrpg, Sacm1l, Cc2d1a, Brme1, Zfp62, Isca1, Ankrd11, Ciao2a, H2bc21, H2ac21, H2ac20, H2bc18, Serinc3, Psma5, Bag6,
Fam149b, Eftud2, Ecd, Dnaaf19, Tbc1d15, Ndufs5, Zfp661, Mrps5, Cdk5rap1, Tubgcp6, Phf14, Coxfa4, Eif5a, Eif3h, Tmem198, Chpf, Tchhl1, H2bc8, H2ac8, Tomm6, Ist1, Vps18, Cstf1, Aurka, Adpgk,
Abhd6, 5730455P16Rik, Tbck, Erc1, Aimp1, Hacl2, Lyset, Moap1, Rabgef1, Tnfsf13b, Arhgap17, Nup214, Pcnx3, Map3k11, Fam167a, Nsrp1, Ipo11, Ranbp2, Zfp563, Tox2, Pex3, Adat2, Bik, Trip4, Kifc1,
Med23, Ptpn22, Yipf2, Timm29, Mtres1, Txnl4b, Dhx38, Tmx4, Sfi1, Tbcb, Polr2i, Mical1, Prcc, Naprt, Mkln1, Zfp874b, Tia1, Ilf3, Rbm42, H2bc6, Apon, Niban1, Supv3l1, Fnbp4, Zfp87,
Psmg3, Arl6ip1, Cops8, Mettl25b, Isg20l2, Tut1, Cirbp, Ogdh, Tatdn3, Nsl1, Fam133b, Hspa9, Cdk10, Zfp593, Rpl3, Ppp1r15a, Plekha4, Mdc1, H3c14, Nsfl1c, E4f1, Bet1, Vamp1, Suclg1, Hccs,
Gm15246, Taco1, Dapk3, H1f2, Dyrk1a, Iba57, Nsa2, Gfm2, Ceacam1, Lyrm4, Fars2, Rbm39, Lrpprc, Hadhb, Hadha, H3c15, Cdkn1a, Atxn7l1, Alb, A630076J17Rik, Klhdc4, Sptlc1, Dad1, Abhd4, Zfp874a,
Hnrnph2, Gla, Unc50, Mrm3, Glod4, Coa5, Palb2, Dctn5, Ndufv1, Kmo, Ppp6r3, Mrpl53, Ppfia1, Stt3a, Snai3, Rpl23, Trabd2b, Mycn, Asb1, Mettl9, Rnf113a2, Hhip, Zfp438, Rpl27a, Zc3h10,
Mrpl34, Washc1, Srsf7, Bola1, Dhx8, Banp, Bcl2a1a, Atp1b2, Lsg1, H3c13, Fdxacb1, Adnp, Cfap68, Mthfd1, Idnk, Cdk12, Rab11a, Dnajc24, Ciz1, Snrpd3, Gucd1, Alkbh3, Wdr77, Atp5pb, Arih1,
Ncbp3, Mars1, Dctn1, Inpp5a, Trmt10a, Thoc1, Mttp, Hps5, Gtf2h1, Zfp51, Srsf9, Rara, Zfp91, Lpxn, Fbxw7, Clptm1, Tfpt, Prpf31, Spns1, Kifc5b, Gmppb, Adprs, Polr3f, Dzank1, Mthfsd,
Pcbp1, Dpy19l4, Kxd1, Faah, Nsun4, Rps23, Phlpp1, Gtpbp10, Mrpl3, Dynlt2a2, Dynlt2a3, Gpatch8, Ddit4, Cox7a2l, Stk38l, Map3k7, Vcf1, Mtnap1, Txndc11, Tmem267, Smarcc2, Mcrs1, Brd10, Tbcd, Dmap1,
Cxxc1, Pdzph1, Neil1, Ndufs1, Eef1b2, Lonp1, Eif1, Catsperd, Ubqln1, Ssx2ip, Frat1, Wdr36, Ddx41, Tubg1, Srsf5, Elp5, Ctdnep1, Xpnpep3, St13, Gtpbp3, Epn1, Nabp1, Ipo13, Usp48, Ddx42,
Ccdc47, Acp2, Rnd3, Ppip5k2, Hspbp1, Gin1, Klhl12, Cox16, Cfap46, Dnajc30, Bud23, Cwf19l2, Snx17, Mterf1b, Eif2b4, Dph6, Cmtr2, Rpl38, Dus2, Ddx28, Neurl4, Mtrnr2l7, Alg8, 2810408A11Rik, Macrod2,
Cds2, Pold3, Cryzl2, C1d, Taf7, Slc35b1, S1pr2, Arrdc2, A130010J15Rik, Mgst1, Calm1, U2af1, Rbm43, Impact, Aopep, Usp30, Tcte3, H1f3, Polq, Golga7, Uxt, Ftsj1, Cipc, Mmachc, Ccdc163,
Ube2e2, Rpl22, Hspa14, Ciao3, Cdnf, Rita1, Ddx54, Shcbp1, Gtpbp4, Srp54c, Srp54b, Usp8, Ppp2ca, Dusp6, Mrpl12, Jmjd1c, Wdr70, Ppp4r3a, Mettl14, Hipk1, Dbp, Fam222a, Dcaf1, Pcid2, Cul4a,
Utp25, Phykpl, Exosc5, Bcl2a1b, Bckdha, Lamtor5, Gabpb1, Dhodh, Commd2, Spata2, Rnf114, Rufy1, Ost4, Ndufb5, Mrpl47, Gtf2b, Ptp4a3, Nt5c3b, Klhl10, Rbm25, Tfe3, Pou2af1, Eif2b5, Ddx56, Rnf216,
Narf, Pcnp, Adk, Mob4, Ap3m1, Tedc2, Senp1, Pfkm, Ndufaf5, Esf1, Zfp759, C1rl, Psmd12, Gprc5c, Tra2b, Tpp2, Snu13, Pdp2, Rad54l2, Skil, Ikzf5, Acadsb, Lta4h, Ermard, Sephs2,
S1pr1, Ppp1r15b, Cfap20, Txnl1, Terf2, Rc3h2, Tbc1d7, Rhbdd1, Gtf3c3, Marchf2, Ap3s2, Napg, Kif2c, Eloc, Dhx33, Cfap298, Atp9b, Bms1, Ssbp1, Map9, Bcl2a1d, Ifi27l2a, Selenop, Rbbp5, Abcf2,
Aaas, AW209491, Tmtc3, Cep290, Ap2m1, Vta1, Tma16, Rangap1, Rpl41, Sf3b1, Kbtbd3, Aasdhppt, Wipi2, Top3b, Rmnd1, Cd81, Dcph1, Tnfrsf8, Tmprss6, Ssna1, Prepl, Lmbrd1, Camkmt, Anapc2, Ing1,
Exosc4, Tssc4, Rnps1, Emp1, Cd2bp2, Oxnad1, Gpbp1, Dph3, Chmp7, Rnd1, Kdm5a, Ppp1r10, Ufm1, Guf1, Emc7, Vps13b, Gar1, Atxn2l, Ttc14, Atg7, Rdh5, Nudt15, Nbr1, Ctdp1, Brca1,
Ybey, Mcm3ap, Zc3h12c, Sun2, Rpl26, Psmf1, Il12rb1, Usp37, Smim12, Sap18b, Sap18, Gabpb2, Cnot9, Trib1, Lrif1, Washc2, Sirt6, Rdh7, Ankrd24, Zfp94, Etfdh, 4930579G24Rik, Zfand2b, Yme1l1, Slc25a51
